Organism: Homo sapiens
Source: Enrichr library PFOCR Pathways 2023
Set type: genes read from a pathway figure of a published paper
Resource: https://pfocr.wikipathways.org/

Genes (12):
- HK2 (hexokinase 2)
- SCAI (suppressor of cancer cell invasion)
- VHL (von Hippel-Lindau tumor suppressor)
- CXCL16 (C-X-C motif chemokine ligand 16)
- MET (MET proto-oncogene, receptor tyrosine kinase)
- ADAM9 (ADAM metallopeptidase domain 9)
- ERBB2 (erb-b2 receptor tyrosine kinase 2)
- FOXN3 (forkhead box N3)
- AKT3 (AKT serine/threonine kinase 3)
- CDH2 (cadherin 2)
- CCND1 (cyclin D1)
- FGF2 (fibroblast growth factor 2)

Set: PMC7694276 F2
Study: PMC7694276
